Relations of Homo sapiens PCDHB15 in MSigDB transcription factor motif sets, through Pathway Commons

PCDHB15 has its expression controlled by ALX1; FOXO4; TRAF4; VSX1.